Organism: Homo sapiens
Source: GenCC gene-disease validity submissions

Genes (1):
- KIF23 (kinesin family member 23): limited (autosomal dominant, Ambry Genetics); supportive (autosomal dominant, Orphanet) PMID:23570799; moderate (autosomal dominant, PanelApp Australia) PMID:23570799 PMID:33159567

Disease: congenital dyserythropoietic anemia type 3
Identifier: MONDO:0007109
